Organism: Homo sapiens
Source: miEAA, GO Annotations indirect mature

microRNAs (86):
hsa-miR-1207-5p, hsa-miR-1224-5p, hsa-miR-129-5p, hsa-miR-1299, hsa-miR-155-5p, hsa-miR-17-5p, hsa-miR-1827, hsa-miR-183-5p, hsa-miR-193a-3p, hsa-miR-193b-3p, hsa-miR-19a-5p, hsa-miR-19b-1-5p, hsa-miR-19b-2-5p, hsa-miR-218-5p, hsa-miR-26b-5p, hsa-miR-3065-3p, hsa-miR-30a-3p, hsa-miR-30a-5p, hsa-miR-30b-5p, hsa-miR-30c-5p, hsa-miR-30d-5p, hsa-miR-30e-5p, hsa-miR-3136-3p, hsa-miR-3163, hsa-miR-320a-3p,
hsa-miR-331-3p, hsa-miR-34a-5p, hsa-miR-361-3p, hsa-miR-3650, hsa-miR-3672, hsa-miR-3677-5p, hsa-miR-3910, hsa-miR-3915, hsa-miR-423-3p, hsa-miR-4302, hsa-miR-4423-5p, hsa-miR-4436a, hsa-miR-4455, hsa-miR-4650-5p, hsa-miR-4689, hsa-miR-4690-5p, hsa-miR-4711-5p, hsa-miR-4725-5p, hsa-miR-4747-5p, hsa-miR-4751, hsa-miR-4763-3p, hsa-miR-4782-5p, hsa-miR-4802-5p, hsa-miR-5000-3p, hsa-miR-5004-5p,
hsa-miR-504-5p, hsa-miR-5094, hsa-miR-516b-5p, hsa-miR-5196-5p, hsa-miR-541-3p, hsa-miR-5706, hsa-miR-605-3p, hsa-miR-6077, hsa-miR-6128, hsa-miR-6165, hsa-miR-6501-5p, hsa-miR-6510-5p, hsa-miR-6513-3p, hsa-miR-6514-5p, hsa-miR-654-5p, hsa-miR-663b, hsa-miR-6721-5p, hsa-miR-6733-3p, hsa-miR-6778-3p, hsa-miR-6808-5p, hsa-miR-6858-5p, hsa-miR-6864-3p, hsa-miR-6871-3p, hsa-miR-6879-5p, hsa-miR-6885-3p,
hsa-miR-6893-5p, hsa-miR-7-5p, hsa-miR-7155-3p, hsa-miR-744-3p, hsa-miR-7978, hsa-miR-8055, hsa-miR-8076, hsa-miR-875-3p, hsa-miR-92b-3p, hsa-miR-940, hsa-miR-9500

microRNA set: lncRNA catabolic process (GO:0110064)
